human papillomavirus 83: curated Gene Ontology annotations
Source: UniProt-GOA
Evidence codes: IDA direct assay

host cell nucleus (cellular component, GO:0042025)
- E6 (Protein E6): part of, IDA PMID:22013048
